Tityus serrulatus: curated Gene Ontology annotations
Source: UniProt-GOA
Evidence codes: EXP inferred from experiment; IDA direct assay; ISS sequence or structural similarity; TAS traceable author statement

extracellular region (cellular component, GO:0005576)
- P85841 (Hyaluronidase 1): located in, TAS PMID:29455388
- P68410 (Alpha-mammal toxin Ts2): located in, EXP PMID:1993690; located in, EXP PMID:22356164; located in, EXP PMID:1344906
- P86828 (Venom peptide 7.1): located in, EXP PMID:18718845; located in, EXP PMID:27221550
- P0DUS0 ([des-Arg1]-proctolin): located in, EXP PMID:26056922
- S6D3A7 (Antimicrobial peptide TsAP-2): located in, EXP PMID:23770440
- P86827 (Venom peptide 6): located in, EXP PMID:18718845
- P0DRE2 (Cryptide TyPep-11): located in, EXP PMID:38408354
- P0C176 (Peptide TsPep3): located in, EXP PMID:12589824
- P86822 (Tityustoxin-19): located in, EXP PMID:18718845; located in, EXP PMID:26116782; located in, EXP PMID:25199494
- P86824 (Hypotensin-like peptide): located in, EXP PMID:18718845
- P86825 (Venom peptide 1): located in, EXP PMID:18718845
- P0C175 (Potassium channel toxin epsilon-KTx 1.2): located in, EXP PMID:12589824; located in, EXP PMID:27706049
- P01496 (Alpha-mammal toxin Ts3): located in, EXP PMID:1993690; located in, EXP PMID:8143874
- P0DRE3 (Cryptide TyPep-12): located in, EXP PMID:38408354
- P86392 (Venom metalloproteinase Antarease): located in, EXP PMID:20026600
- P0DRE5 (Cryptide TyPep-18): located in, EXP PMID:38408354
- P0DMD6 (Natriuretic peptide TsNP): located in, EXP PMID:23911732
- W0HFN9 (Hyaluronidase 2): located in, TAS PMID:24551256
- S6CWV8 (Antimicrobial peptide TsAP-1): located in, EXP PMID:23770440
- C0HJT2 (Venom peptide 8): located in, EXP PMID:27221550
- P56219 (Potassium channel toxin alpha-KTx 4.2): located in, EXP PMID:8706835
- O77463 (Toxin Ts4): located in, EXP PMID:25199494; located in, EXP PMID:2085384
- C0HJJ9 (Peptide 9797): located in, EXP PMID:25199494
- P0DRE4 (Cryptide TyPep-15): located in, EXP PMID:38408354
- P46115 (Alpha-toxin Ts5): located in, EXP PMID:7727504; located in, EXP PMID:25199494
- P86270 (Potassium channel toxin alpha-KTx 21.1): located in, EXP PMID:21600910; located in, EXP PMID:23731212; located in, EXP PMID:25199494
- P86821 (Pape peptide): located in, EXP PMID:18718845; located in, EXP PMID:25199494
- P84190 (Hypotensin-2): located in, EXP PMID:18445483; located in, EXP PMID:38408354
- P0C174 (Potassium channel toxin epsilon-KTx 1.1): located in, EXP PMID:27706049; located in, EXP PMID:12589824
- P0DRE0 (Cryptide TyPep-5): located in, EXP PMID:38408354
- P59936 (Potassium channel toxin alpha-KTx 12.1): located in, EXP PMID:10864437; located in, EXP PMID:12630699; located in, EXP PMID:10082164
- P84189 (Hypotensin-1): located in, EXP PMID:20417225; located in, EXP PMID:18445483
- P0DX63 (Serrulin): located in, EXP PMID:31489876
- P86826 (Venom peptide 3): located in, EXP PMID:18718845
- P46114 (Potassium channel toxin alpha-KTx 4.1): located in, EXP PMID:7509073
- P0DRE1 (Cryptide TyPep-9): located in, EXP PMID:38408354
- P0DRD9 (Cryptide TyPep-2): located in, EXP PMID:38408354
- A0A218QX58 (Cysteine-rich venom protein): located in, EXP PMID:31131005
- P15226 (Beta-mammal/insect toxin Ts1): located in, EXP PMID:1993690; located in, EXP PMID:4052021; located in, EXP PMID:6477555

nucleus (cellular component, GO:0005634)
- P0DM29 (Intracellular calcium channel modulator CCP-Ts): located in, EXP PMID:30282983

venom-mediated disruption of extracellular matrix in another organism (biological process, GO:0044523)
- P85841: involved in, IDA PMID:31002673
- W0HFN9: involved in, IDA PMID:31002673

venom-mediated inhibition of voltage-gated potassium channel activity (biological process, GO:0044562)
- P59936: involved in, IDA PMID:24590385
- P46114: involved in, IDA PMID:24590385

hyaluronoglucuronidase activity (molecular function, GO:0033906)
- P85841: enables, IDA PMID:29455388
- W0HFN9: enables, ISS
